# Frasier syndrome

Organism: Homo sapiens
Source: Enrichr library Rare Diseases AutoRIF ARCHS4 Predictions
Set type: genes associated with a disease
Resource: https://amp.pharm.mssm.edu/geneshot/

Genes (200):
A1CF, A2M, AADAC, ABCB4, ABCC2, ABCC6, ABCG5, ABCG8, ACSM2A, ACSM2B, ACSM5, ADH1A, ADH4, ADH6, AFM, AGT, AGXT, AGXT2, AHSG, AKR1C4, ALB, ALDH3A2, ALDH4A1, AMBP, AMDHD1,
ANG, ANGPTL3, AOX1, APOA2, APOA5, APOC1, APOC2, APOC3, APOC4-APOC2, APOF, APOH, APOM, ARG1, ASGR1, ASGR2, ATRN, BAAT, BHMT, BHMT2, C2, C2orf72, C3, C3P1, C4A, C4B,
C4BPA, C5, C6, C7, C8A, C8B, C9, CES1, CFB, CFH, CFHR2, CFHR3, CFHR4, CFHR5, CFI, CIMIP2B, COBLL1, COL18A1, COL27A1, CP, CPB2, CYP11A1, CYP11B1, CYP17A1, CYP21A2,
CYP2A6, CYP2C8, CYP2C9, CYP2D6, CYP2E1, CYP4A11, CYP8B1, DPYS, EHHADH, EPHX1, F11, F13B, F2, F5, F7, F9, FDX1, FDXR, FGA, FGB, FGFR4, FGG, FGL1, FMO3, FMO5,
FTCD, G6PC1, GATA4, GATM, GCKR, GJB1, GRAMD1B, GSTA1, GYS2, HAO1, HAO2, HGD, HGFAC, HNF4A, HPD, HPN, HPR, HPX, HRG, HSD17B6, HYAL1, INHA, INHBC, ISM2, ITIH1,
ITIH2, ITIH3, ITIH4, KNG1, LYVE1, MAOB, MAT1A, MBL2, MLXIPL, MMP15, MST1, MST1L, MST1P2, MTND4P20, NR1H4, NR5A1, NRK, OBSL1, ORM1, ORM2, PAH, PCSK6, PEG3, PGLYRP2, PLG,
PLGLB2, PON1, POR, PROC, PRODH2, PROS1, RBP5, REEP6, RGN, RP4-608O15.3, RP5-966M1.6, SAA4, SCARB1, SEC16B, SEMA4G, SERPINA1, SERPINA11, SERPINA3, SERPINA4, SERPINA5, SERPINA7, SERPINC1, SERPIND1, SERPINF1, SERPINF2,
SLC13A5, SLC22A1, SLC22A7, SLC23A2, SLC25A47, SLC27A2, SLC28A1, SLC2A2, SLC38A3, SLC39A14, SLCO1B1, STAR, SULT2A1, TAT, TDO2, TF, TFR2, TMPRSS6, UGT1A4, UGT1A9, UGT2B10, UGT2B4, UGT2B7, UROC1, VTN
